Organism: Homo sapiens
Source: ChEA3 tissue library, pancreas
Content: genes co-expressed with the factor in samples of this tissue

Co-expressed genes (300):
ABHD1 DAND5 BNIP3P28 RP11-124D2.7 LRTOMT WNT9B CTC-539A10.7 DOCK8-AS1 AC110926.4 CA6 SLC19A4P PLA2G2C TMEM266 MTND2P12 PCDH11Y TAS2R4 AC111200.2 DRC12 IHO1 MTCO1P25 RP11-176H8.1 C12orf43 CEACAM22P PAAF1 ETFBKMT
ASB18 ZNF283 LRRN4CL HYPK RP11-270M14.1 PRR23C CRX SPATA33 DNAJC17 RP11-2I17.1 CYP3A43 RP11-566K19.12 RNF222 IDO2 SLC52A1 NANOG MRPS17P1 P2RX5-TAX1BP3 MORN3 AC073065.3 ELOCP33 SNX22 RP11-77H9.1 YWHAQP5 RP11-570L14.1
AL354828.1 AC005176.2 MAP1LC3C ZNF713 FBXW10 RP11-468E2.4 TCF23 ADIPOQ OLA1P2 RP11-804M7.1 COA8 AC129778.2 CTD-2521M24.4 RP11-382D8.5 C2orf92 RP11-1348G14.1 AC074019.2 ZBTB8A TMEM78 RPS6P20 AP006285.1 AP006285.2 NR1I3 TSPAN10 ZNF70
STKLD1 AC012454.4 ZNF716 RPLP0P2 RP11-648O15.1 CFHR1 ZNF835 IZUMO2 SPRYD4 RP11-390M11.1 RP11-1016B18.1 CATSPERH LRRD1 RP11-365F18.3 EFCAB11 TMEM116 CFAP97D1 RP11-229P13.2 DFFB SPATA21 FSD2 AL360294.1 SLIRP-OT1 RP11-310N16.1 HMGB1P39
VENTXP4 LRRC57 ZNF169 AL353898.1 ZNF556 PMCHL1 ADRA1A MYCBPAP PTCD1 ZNF665 CCDC28B AC019109.1 RP11-58E21.1 RHBG EXD1 MGC2752 CATIP RP11-111M22.2 B3GNT4 CD300LG DLEU1 ZDHHC24 MTFMT CINP OR7D2
ARSG NPFFR1 INGX ODAPH RP4-701O16.5 C16orf95 RP11-849H4.2 ZNF527 TAF8 NOTO AC105339.1 GUSBP3 DET1 RP11-339B9.1 LYPD5 AAMDC MLANA RPAIN NMNAT1 BNIP3P37 CATSPER2P1 ZNF90P3 LRMDA NLRP12 PIWIL3
LINC03042 PSMD9 DNAJC5B ATP1B4 RP5-1198O20.5 ZNF557 GPR37L1 MMAB CMB9-22P13.1 GPR82 RP11-506B6.7 WFDC8 AL928654.7 STMND1 ATP6V0D2 TMEM134 ZNF273 FAM227B RP11-209M4.1 RP11-266I3.1 CFAP68 CYP20A1 HSPE1P10 ZNF383 EIF3EP2
PRR19 IL10 SNRNP35 NDUFC2-KCTD14 SIRT5 ZNF490 PDCD6IPP2 GUSBP2 RP5-961K14.2 CYP1A2 RP11-809N15.3 OTUD6A ZNF620 MRPL48 NLRP8 CH17-60O17.11 IGHVII-44-2D NME6 RP11-294O2.1 RP11-691N7.6 RHBDL2 PHKG1 SMYD4 TVP23C AC016712.1
PKD2L2 RP11-87C12.2 IL40 RPL36A-HNRNPH2 PIGBOS1 IFT38 FAM161B SLC25A45 FCAR BGLAP RP11-266L9.1 ADAMTS7P4 BEST1 RP11-791G16.2 WDR83 AP4S1 LEP DRAXIN LCTL FTLP10 RNASEK-C17orf49 CRIPTO3 RP11-208P4.1 POU5F1B CTC-479C5.12
KLF2P4 IL12RB1 MDS2 KRTAP9-6 RPL23AP17 CTD-2547L16.3 HYKK ZNF669 TSEN2 ZFP14 SLC60A2 PRR4 COLEC12 XXBAC-BCX105G6.12 AC156455.2 CD300LD RP11-820K3.3 ZNF891 CLNK ZNF674 PAM16 CTB-167G5.6 FTLP6 RP11-466F5.6 ZNF250
C17orf75 LA16C-431H6.6 TRMT10B DNAAF1 ZIK1P1 TRNAU1AP FAM227A PCBD2 CIBAR1P2 TMEM52B ZNF7 RIIAD1 RPL3P13 TMEM79 DRC8 FAM221B TMEM223 RP5-859M6.1 VMAC RP11-435I10.4 CCL16 CTD-2287O16.1 RP11-864I4.1 SFXN2 AC073551.1
TMEM80 SMUG1 HMGN2P46 OLAH CNPY2 HRH4 NUDT22 BOLA2 RP11-644F5.10 PSPN IZUMO1 TRIM73 FLG2 ZNF234 RPL29P25 CTD-2574D22.6 AC009967.3 SLC5A2 FAM9B OSGEP GSTZ1 DHODH MGMT ZNF347 MAGEB10

Transcription factor: ZBTB3 (zinc finger and BTB domain containing 3)
